# systemic juvenile rheumatoid arthritis

Organism: Rattus norvegicus
Source: Rat Genome Database disease ontology annotations
Evidence codes: ISO sequence orthology

A rheumatoid arthritis that involves an autoimmune disease onset in children under 16 which attacks the healthy cells and tissue of located in joint.

Genes annotated directly (157):
- Adcy7: ISO from CTD PMID:19565504
- Klf4: ISO from CTD PMID:19565504
- Btg1: ISO from CTD PMID:19565504
- Dysf: ISO from CTD PMID:19565504
- Fos: ISO from CTD PMID:19565504
- Cd83: ISO from CTD PMID:19565504
- Tfpi: ISO from CTD PMID:19565504
- Clu: ISO from CTD PMID:19565504
- Tnfrsf13b: ISO from ClinVar PMID:17697196
- Mif: ISO from CTD | susceptibility, ISO from OMIM
- Stat3: ISO from CTD PMID:19565504
- H2bc8: ISO from CTD PMID:19565504
- Dusp1: ISO from CTD PMID:19565504
- Rnf103: ISO from CTD PMID:19565504
- Hist1h2af (histone cluster 1 H2A family member F): ISO from CTD PMID:19565504
- Ptpn22: ISO PMID:15934099
- Nrg1: ISO from CTD PMID:19565504
- Ctla4: ISO from CTD PMID:19565504
- Jun: ISO from CTD PMID:19565504
- Pik3ca: ISO from ClinVar PMID:22729224
- Gng11: ISO from CTD PMID:19565504
- Per1: ISO from CTD PMID:19565504
- Cxcl1: ISO from CTD PMID:19565504
- Myzap: ISO from CTD PMID:19565504
- Slc22a16: ISO from CTD PMID:19565504
- Gp1bb: ISO from CTD PMID:19565504
- Etnk1: ISO from CTD PMID:19565504
- Thbd: ISO PMID:15209962
- Plaur: ISO from CTD PMID:19565504
- Fcgr1a: ISO from CTD PMID:19565504
- Stim1: ISO from CTD PMID:19565504
- Fchsd2: ISO from CTD PMID:19565504
- Il2: ISO PMID:21859687
- Il6r: treatment, ISO PMID:18358927
- Pros1: ISO from CTD PMID:19565504
- Tnik: ISO from CTD PMID:19565504
- Lpp: ISO from CTD PMID:19565504
- Aqp9: ISO from CTD PMID:19565504
- Sik1: ISO from CTD PMID:19565504
- Gadd45a: ISO from CTD PMID:19565504
- Mbl2 (mannose binding lectin 2): ISO PMID:18334024
- Sh2d2a: ISO PMID:15129233
- Crp: ISO PMID:22885951
- Nr4a2: ISO from CTD PMID:19565504
- Il1rn: ISO from CTD PMID:19565504
- Il6: ISO from CTD; ISO from OMIM; ISO PMID:9489833
- Aopep: ISO from CTD PMID:19565504
- Tnfaip6: ISO from CTD PMID:19565504
- Rasgef1b: ISO from CTD PMID:19565504
- C9orf72 (C9orf72, member of C9orf72-SMCR8 complex): ISO from CTD PMID:19565504
- Il1a: ISO PMID:8162643
- Etv6: ISO from CTD PMID:19565504
- Alox12: ISO from CTD PMID:19565504
- Fosb: ISO from CTD PMID:19565504
- Tfdp1: ISO from CTD PMID:19565504
- Hbegf: ISO from CTD PMID:19565504
- Camsap1: ISO from CTD PMID:19565504
- Cmtm2b: ISO from CTD PMID:19565504
- Acp3: ISO from CTD PMID:19565504
- Mtss1: ISO from CTD PMID:19565504
- Fosl2: ISO from CTD PMID:19565504
- Dapk1 (death associated protein kinase 1): ISO from CTD PMID:19565504
- RT1-Ba: ISO PMID:10457895; ISO PMID:19811310
- Fbn1: ISO from ClinVar PMID:25741868
- Pcyt1b: ISO from CTD PMID:19565504
- Foxp1: ISO from CTD PMID:19565504
- Fam20a: ISO from CTD PMID:19565504
- Sipa1l1: ISO from CTD PMID:19565504
- Olr1: ISO from CTD PMID:19565504
- Hspd1: ISO PMID:8255671
- Avl9: ISO from CTD PMID:19565504
- Crem: ISO from CTD PMID:19565504
- Slc26a2: susceptibility, ISO PMID:17393463
- Cd8b: ISO from CTD PMID:19565504
- Cd14: ISO from CTD PMID:19565504
- Rere: ISO from CTD PMID:19565504
- Ciita (class II, major histocompatibility complex, transactivator): susceptibility, ISO PMID:17661914
- Nr4a3 (nuclear receptor subfamily 4, group A, member 3): ISO from CTD PMID:19565504
- Rhobtb1: ISO from CTD PMID:19565504
- Gstt1: susceptibility, ISO PMID:18328165
- Treml1: ISO from CTD PMID:19565504
- Zfc3h1 (zinc finger, C3H1-type containing): ISO from CTD PMID:19565504
- Ido1: ISO PMID:26914138
- B4galt5: ISO from CTD PMID:19565504
- Akap19 (A-kinase anchoring protein 19): ISO from CTD PMID:19565504
- Cxcl3: ISO from CTD PMID:19565504
- Bend2: ISO from CTD PMID:19565504
- Slc11a1: ISO PMID:10857800; ISO from CTD PMID:16597321
- Kif11: ISO from ClinVar PMID:22284827
- Egr1: ISO from CTD PMID:19565504
- Itga2b: ISO from CTD PMID:19565504
- Wwox: ISO from CTD PMID:19565504
- Mapk1: ISO from CTD PMID:19565504
- Igf1r: ISO from CTD PMID:19565504
- Tnfrsf22 (tumor necrosis factor receptor superfamily, member 22): ISO from CTD PMID:19565504
- Thbs1: ISO from CTD PMID:19565504
- Lacc1: ISO from OMIM; ISO from ClinVar PMID:25741868
- Hfe: ISO PMID:16047841
- Mad1l1: ISO from CTD PMID:19565504
- Cxcr2: ISO from CTD PMID:19565504
- Rbm47: ISO from CTD PMID:19565504
- Btg3: ISO from CTD PMID:19565504
- Kras: ISO from CTD PMID:19565504
- Ddit3: ISO from CTD PMID:19565504
- Smad3: ISO from CTD PMID:19565504
- Slc2a3: ISO from CTD PMID:19565504
- C8b: ISO from CTD PMID:7980680
- Asap1 (ArfGAP with SH3 domain, ankyrin repeat and PH domain 1): ISO from CTD PMID:19565504
- Itgb5: ISO from CTD PMID:19565504
- Ms4a4a: ISO from CTD PMID:19565504
- Osm: ISO from CTD PMID:19565504
- RT1-Db1: ISO PMID:10457895; ISO PMID:19908388
- Elf2: ISO from CTD PMID:19565504
- R3hdm2: ISO from CTD PMID:19565504
- Acrbp: ISO from CTD PMID:19565504
- Wasf3: ISO from CTD PMID:19565504
- Ttll5: ISO from CTD PMID:19565504
- Cxcr4: ISO from CTD PMID:19565504
- Plk2: ISO from CTD PMID:19565504
- Pgm5: ISO from CTD PMID:19565504
- Ube2e1: ISO from CTD PMID:19565504
- Tnfaip8: ISO from CTD PMID:19565504
- Jmjd1c (jumonji domain containing 1C): ISO from CTD PMID:19565504
- Ndel1: ISO from CTD PMID:19565504
- Ddx3x (DEAD-box helicase 3, X-linked): ISO from ClinVar PMID:25741868
- Egf: ISO from CTD PMID:19565504
- Faxdc2: ISO from CTD PMID:19565504
- Ube3c: ISO from CTD PMID:19565504
- Kat6b (lysine acetyltransferase 6B): ISO from CTD PMID:19565504
- Msn: ISO from CTD PMID:19565504
- Stab1: ISO from CTD PMID:19565504
- Lilra5: ISO from CTD PMID:19565504
- Kdm4c: ISO from CTD PMID:19565504
- Mex3c: ISO from CTD PMID:19565504
- Hspa6l-ps1: ISO from CTD PMID:19565504
- Maff: ISO from CTD PMID:19565504
- Cttn: ISO from CTD PMID:19565504
- Kcnj15: ISO from CTD PMID:19565504
- Plod2: ISO from CTD PMID:19565504
- Gmpr: ISO from CTD PMID:19565504
- Map2: ISO from CTD PMID:19565504
- Bltp3b: ISO from CTD PMID:19565504
- Pacsin2: ISO from CTD PMID:19565504
- Dusp2: ISO from CTD PMID:19565504
- Dusp4 (dual specificity phosphatase 4): ISO from CTD PMID:19565504
- Ankrd9: ISO from CTD PMID:19565504
- Herpud2: ISO from CTD PMID:19565504
- Zfand3: ISO from CTD PMID:19565504
- Sh3bgrl2 (SH3 domain binding glutamate-rich protein like 2): ISO from CTD PMID:19565504
- Ccr5: ISO PMID:16775617
- Areg: ISO from CTD PMID:19565504
- Tcf7l2: ISO from CTD PMID:19565504
- Selp: severity, ISO PMID:21124648
- Maml2 (mastermind-like transcriptional coactivator 2): ISO from CTD PMID:19565504
- RT1-Bb: ISO PMID:10457895
- Tubb2a (tubulin, beta 2A class IIa): ISO from CTD PMID:19565504
- Cald1 (caldesmon 1): ISO from CTD PMID:19565504

Shown not to apply (2):
- Ccr5 : no association, ISO PMID:17565662
- Ciita : no association, ISO PMID:16426246

Identifier: DOID:676
Synonyms: juvenile arthritis; JUVENILE ARTHRITIS DUE TO DEFECT IN LACC1; Juvenile-Onset Still's Disease; Juvenile Onset Still Disease; juvenile rheumatoid arthritis; Still's disease
Parent terms: is a rheumatoid arthritis
Child terms with annotated genes: Juvenile Pauciarticular Chronic Arthritis (1)
